Organism: Homo sapiens
Source: ChEA3 tissue library, endocrine glands
Content: genes co-expressed with the factor in samples of this tissue

Co-expressed genes (300):
RP11-651J20.1, GADD45B, IL20, OR4N3P, IRS2, RP11-81B23.1, AC091813.2, RP11-299H22.4, RP11-983G14.5, CEBPB, AC073109.2, RP11-69H14.9, AC171558.1, OR4N4, GPR150, RFPL4A, LONRF2P1, RMND5A, KLHL21, RP11-294C11.11, FOLR3, RP11-983G14.2, RP11-618P13.1, RP11-299H22.3, OR2H2,
H1-6, C11orf87, RNF103, GOLGA2P11, MC5R, SGCZ, DEFB1, RP11-294C11.3, HCG4B, CTD-2287O16.3, ALX1, RP11-294C11.8, OR4H6P, AADACP1, RP11-697E23.1, CSN2, MCTP1, RNASEH1P1, CEACAMP8, OR4F15, RP11-95M15.2, RP11-294C11.7, ST13P12, AC171558.2, ARL14EPL,
MMP3, RP11-200A13.1, NLRP10, CARD18, RPL7P18, NR1D1, CRY1, ZNF280A, LINC00431, VENTXP5, GNPDA1, RP11-294C11.1, SPANXB1, CTD-2501B8.1, OACYLP, MAGEB1, TMCC1P1, OR4Q1P, FOXC2, KRT34, PRPF19P1, ZNF299P, RRAGC, POTEM, RP5-1049G16.4,
DUSP4, PSMB3P2, NIPAL4, SPRY4, ZNF296, TNRC18P1, CDK5R1, CSF2, RP11-669M2.2, ACTR3BP4, CASP5, IL13RA2, COLEC10, CCDC144NL, MSANTD2P1, RP11-294C11.9, FKBP15, RPS19P6, RP11-341G5.2, ADORA2B, CTD-2026D23.1, ZNF519P3, AC009303.3, PDE7B, RP11-193H5.2,
CPA4, HAUS6P2, TPP1, AC171558.3, SETP6, TPD52L3, MAFG, BCLAF1P1, S1PR3, PLPP4, TARDBPP1, CSN1S1, TMPRSS11F, MAPKAPK5P1, RP11-955H22.4, PTPRR, MYCT1, OR7E100P, MAGEC3, CCT5P1, TFF2, NCOA3, FAM177B, ACTR5, RP11-644F5.15,
ANKRD33, OR4F17, CEACAMP6, TP53TG5, GAL3ST2, NF1P7, OR11J2P, CEACAMP10, KDSR, PPP1R14BP2, AC007559.1, RP11-206F17.2, KB-1183D5.16, MSNP1, CEP295NL, RP4-559A3.7, OR11J5P, RP11-112J1.3, AC097533.1, SLED1, FTOP1, DUSP3, IL12A, PAICSP4, STX3,
RSL24D1P1, CLDN14, DKK3, PBX2P1, ABHD17AP4, SPANXC, EPG5, RP5-837I24.1, UBE2V1P12, POGLUT2P1, AC073135.3, CTD-2083E4.5, HEXA, SERTAD2, KLF7, FOXL1, ALOXE3, CTD-2010I16.1, PHKA1P1, ZNF335, NAA11, RP11-472E5.3, MYEOV, NGF, RP11-78F17.3,
SPANXD, GULP1, RNF103-CHMP3, CBLIF, RPS8P10, RP11-294C11.10, ZBTB43, LVRN, TIMP2, RP6-99M1.1, PYDC2, RCOR2, LHX1, TSC22D2, CYCSP38, AC093616.4, CYP4A22, AC139712.2, ACSBG2, SNAI1, AMTN, HECA, SLC6A15, BMS1P13, HLA-W,
CENPIP1, SPMIP9, KLHL2P1, PRNP, ITPRIP, AC023347.2, PATL1, OR4F14P, SQSTM1, TEKT4, HIVEP1, VAC14, ASPDH, CREBRF, RP4-665N4.4, RP11-288C17.1, PABPC1P7, MMP1, RP1-92C4.1, MAPK6P2, MPP3, WDR87, RAB3B, CBX4, NR1D2,
ADAT3, PALM2AKAP2, CTD-2533G20.1, CSN3, P2RY1, SMCR8, PSG11, SOCS1, TENT4A, SERPINB7, DDX43P1, TNFSF9, RND3, HOXD1, ZDHHC20P4, AC004231.7, RPS3P2, UBTD2, PLEKHM2, ZKSCAN7P1, TAMALIN, PLEKHM1, RPL18AP3, DKK1, PSG3,
OR11H3P, NBPF21P, ARGFX, TMED7-TICAM2, LITAF, MS4A14, MAT2A, STATH, ARL6IP1P3, VEGFD, ANKRD30BP1, GABRQ, VSIG8, ZFHX3, KLF7P1, FNIP1, AGPAT5, VPS18, GXYLT1P6, RP11-781M16.1, PLA2G12AP1, PSG6, OR56A3, ZNF263, PDCD5P1,
RNF149, SNX19P2, CTAG2, IER5, RP11-39H3.1, EPHB2, GNA13, IPO7P2, YOD1, TRIML2, AC125232.1, KITLG, NF1P6, RPP40P1, HCG4P7, VGLL3, ABHD5, ANO3, BACH1, CASP1, PIM3, ZNF137P, TRIML1, ANKRD30A, SLAMF1

Transcription factor: POU3F1 (POU class 3 homeobox 1)
